# Kmt2c

Organism: Mus musculus
Source: miEAA, TransmiR Transcription factors precursor

microRNAs (33):
- mmu-mir-7068
- mmu-mir-3064
- mmu-mir-5113
- mmu-mir-1949
- mmu-mir-7648
- mmu-mir-6958
- mmu-mir-5122
- mmu-mir-1893
- mmu-mir-101c
- mmu-mir-1938
- mmu-mir-7658
- mmu-mir-6951
- mmu-mir-5136
- mmu-mir-491
- mmu-mir-207
- mmu-mir-6236
- mmu-mir-3084-2
- mmu-mir-6945
- mmu-mir-7670
- mmu-mir-1982
- mmu-mir-7219
- mmu-mir-320
- mmu-mir-8114
- mmu-mir-1839
- mmu-mir-7079
- mmu-mir-12191
- mmu-mir-7650
- mmu-mir-6899
- mmu-mir-7682
- mmu-mir-5615-1
- mmu-mir-3535
- mmu-mir-12197
- mmu-mir-3473g
